# Myeloid neoplasm

Organism: Homo sapiens
Source: Enrichr library DisGeNET
Set type: genes associated with a disease
Resource: https://www.disgenet.org

Genes (52):
- ABL1 (ABL proto-oncogene 1, non-receptor tyrosine kinase)
- ABO (ABO, alpha 1-3-N-acetylgalactosaminyltransferase and alpha 1-3-galactosyltransferase)
- ALK (ALK receptor tyrosine kinase)
- BCR (BCR activator of RhoGEF and GTPase)
- CCDC28A (coiled-coil domain containing 28A)
- CD6 (CD6 molecule)
- CEBPA (CCAAT enhancer binding protein alpha)
- CLTC (clathrin heavy chain)
- CSF1R (colony stimulating factor 1 receptor)
- CSF2 (colony stimulating factor 2)
- CSF3 (colony stimulating factor 3)
- EGR1 (early growth response 1)
- ETV6 (ETS variant transcription factor 6)
- EVI2A (ecotropic viral integration site 2A)
- FIP1L1 (factor interacting with PAPOLA and CPSF1)
- GATA2 (GATA binding protein 2)
- HNF4A (hepatocyte nuclear factor 4 alpha)
- HOXA10 (homeobox A10)
- HOXA@ (homeobox A cluster)
- IL9 (interleukin 9)
- JAK2 (Janus kinase 2)
- KDM5A (lysine demethylase 5A)
- KIT (KIT proto-oncogene, receptor tyrosine kinase)
- KMT2A (lysine methyltransferase 2A)
- LAMC2 (laminin subunit gamma 2)
- MPL (MPL proto-oncogene, thrombopoietin receptor)
- MYBL2 (MYB proto-oncogene like 2)
- NGFR (nerve growth factor receptor)
- NPM1 (nucleophosmin 1)
- NR4A1 (nuclear receptor subfamily 4 group A member 1)
- NR4A3 (nuclear receptor subfamily 4 group A member 3)
- NUDT6 (nudix hydrolase 6)
- NUMA1 (nuclear mitotic apparatus protein 1)
- NUP98 (nucleoporin 98 and 96 precursor)
- PDGFRA (platelet derived growth factor receptor alpha)
- PDGFRB (platelet derived growth factor receptor beta)
- PIGA (phosphatidylinositol glycan anchor biosynthesis class A)
- PIK3CG (phosphatidylinositol-4,5-bisphosphate 3-kinase catalytic subunit gamma)
- PIP4K2A (phosphatidylinositol-5-phosphate 4-kinase type 2 alpha)
- PLK2 (polo like kinase 2)
- PTPN11 (protein tyrosine phosphatase non-receptor type 11)
- RPN2 (ribophorin II)
- RUNX1 (RUNX family transcription factor 1)
- SAMD9 (sterile alpha motif domain containing 9)
- SET (SET nuclear proto-oncogene)
- SMAD5 (SMAD family member 5)
- SRSF2 (serine and arginine rich splicing factor 2)
- TERC (telomerase RNA component)
- TERT (telomerase reverse transcriptase)
- TET2 (tet methylcytosine dioxygenase 2)
- U2AF1 (U2 small nuclear RNA auxiliary factor 1)
- WT1 (WT1 transcription factor)
